GO term: eukaryotic translation initiation factor 3 complex
Species: Mus musculus
Database: Gene Ontology annotations
Description: A complex of several polypeptides that plays at least two important roles in protein synthesis: First, eIF3 binds to the 40S ribosome and facilitates loading of the Met-tRNA/eIF2.GTP ternary complex to form the 43S preinitiation complex. Subsequently, eIF3 apparently assists eIF4 in recruiting mRNAs to the 43S complex. The eIF3 complex contains five conserved core subunits, and may contain several additional proteins; the non-core subunits are thought to mediate association of the complex with specific sets of mRNAs.
Identifier: GO:0005852
Synonyms: eIF-3; eIF3
Parent terms: is a protein-containing complex; part of cytoplasm
Child terms with annotated genes: eukaryotic translation initiation factor 3 complex, eIF3e (2); eukaryotic translation initiation factor 3 complex, eIF3m (8)
Aspect: cellular component
Evidence codes: IBA biological aspect of ancestor; IDA direct assay; IEA electronic annotation; ISO sequence orthology; ISS sequence or structural similarity

Genes annotated directly (15):
- Ddx3x (DEAD box helicase 3, X-linked): colocalizes with, ISS; ISO
- Eif3a (eukaryotic translation initiation factor 3, subunit A): part of, IDA PMID:17581632; IEA; ISO
- Eif3b (eukaryotic translation initiation factor 3, subunit B): part of, IDA PMID:17581632; IEA; IBA; ISO
- Eif3c (eukaryotic translation initiation factor 3, subunit C): part of, IDA PMID:17581632; IEA; IBA; ISO
- Eif3d (eukaryotic translation initiation factor 3, subunit D): part of, IDA PMID:17581632; IEA; IBA; ISO
- Eif3e (eukaryotic translation initiation factor 3, subunit E): part of, IDA PMID:17581632; IEA; ISO
- Eif3f (eukaryotic translation initiation factor 3, subunit F): part of, IDA PMID:17581632; IEA; ISO
- Eif3g (eukaryotic translation initiation factor 3, subunit G): part of, IDA PMID:17581632; IEA; IBA; ISO
- Eif3h (eukaryotic translation initiation factor 3, subunit H): part of, IDA PMID:17581632; IEA; IBA; ISO
- Eif3i (eukaryotic translation initiation factor 3, subunit I): part of, IDA PMID:17581632; IEA; ISO
- Eif3j1 (eukaryotic translation initiation factor 3, subunit J1): part of, IEA; IBA; ISO
- Eif3j2 (eukaryotic translation initiation factor 3, subunit J2): part of, IEA; ISS; IBA; ISO
- Eif3k (eukaryotic translation initiation factor 3, subunit K): part of, IDA PMID:17581632; IEA; IBA; ISO
- Eif3l (eukaryotic translation initiation factor 3, subunit L): part of, IDA PMID:17581632; IEA; IBA; ISO
- Eif3m (eukaryotic translation initiation factor 3, subunit M): part of, IEA; IBA; ISO
